Organism: Caenorhabditis elegans
Source: WormEnrichr library GO Cellular Component 2018
Set type: genes annotated to a Gene Ontology cellular component

Genes (10):
- unc-32 (V-type proton ATPase 116 kDa subunit a 1)
- vha-10 (putative V-type proton ATPase subunit G)
- vha-11 (V-type proton ATPase subunit C)
- vha-12 (V-type proton ATPase subunit B 1)
- vha-14 (V-type proton ATPase subunit D)
- vha-16 (V-type proton ATPase subunit)
- vha-17 (V-type proton ATPase subunit e)
- vha-5 (V-type proton ATPase 116 kDa subunit a 2)
- vha-6 (V-type proton ATPase 116 kDa subunit a 3)
- vha-7 (V-type proton ATPase 116 kDa subunit a 4)

Gene list: proton-transporting V-type ATPase complex (GO:0033176)
